Phenotype: synaptic membrane
Species: Drosophila melanogaster
Database: FlyBase phenotype annotations (phenotypic class, or the anatomical structure affected)

Genes whose perturbation gives this phenotype (3):
- dbo (diablo): dbo<henji-1> PMID:27736876; dbo<c04604> (third instar larval stage) PMID:27736876
- Syp (Syncrip): Syp<e00286> (third instar larval stage) PMID:25171887
- Usp5 (Ubiquitin specific protease 5): Usp5<19-2> (third instar larval stage) PMID:28489002
